Gene list: Alveolar capillary dysplasia
Species: Homo sapiens
Database: Enrichr library Rare Diseases GeneRIF ARCHS4 Predictions
Set type: genes associated with a disease
Resource: https://www.ncbi.nlm.nih.gov/gene/about-generif

Genes (200):
SPOCD1, PLXND1, TGFB1I1, GADL1, PHLDB1, POFUT2, KIRREL1, IGFBP5, CLCN7, SLC39A13, CTSB, ROBO4, ANPEP, RAB3IL1, CYB5R3, CTSA, UBTD1, NIBAN2, CD81, COLEC10, ARHGAP31, SYDE1, DKK3, RCN3, NT5E,
GAS6, EHD2, PXDN, COL5A1, MMP2, CCND1, CD151, VWF, IL11, NID1, FOXL1, LRRC32, LAMA4, MCAM, TRAM2, CREB3L1, LOXL2, LMNA, LAMB1, LAMP1, COL4A2, ACVRL1, CYBRD1, FAM20C, PDGFRB,
C1QA, RPS6KA2, MMP14, TNS2, PLAU, TAX1BP3, TOR4A, CTSZ, LAMC1, PALM2AKAP2, TRIM13, MXRA8, ITPRIPL2, RECK, PVR, VEGFC, MGAT1, ADAMTS2, QSOX1, WNT5B, COL6A3, TGFBI, NUCB1, ZNF469, ACTN1,
PLD3, LTBP2, MARVELD1, PEAR1, NDST1, COL6A2, SH3PXD2A, DOCK6, TGM2, IGFBP7, JCAD, OSMR, SLC16A6, COL6A1, PDCD1LG2, F2R, KIFC3, EVA1B, AHRR, EMILIN1, HSPG2, CD248, STAB1, TNS3, KANK2,
RNASE1, VASN, MMP1, SELENON, INF2, TIMP2, TSPAN4, MRC2, SMPD1, DAB2, CSPG4, LRP1, MYLK, PDLIM4, TPM4, SLC16A3, PXDC1, CRIM1, SH3RF3, SORBS3, PCDHGB5, MRGPRF, IGFBP4, GNA11, P3H3,
PCOLCE, SDF4, ITGB5, SCARF2, HYAL2, ECE1, BCAR1, SPHK1, CHRM2, MYL9, CAVIN1, EVC, CYGB, PLOD3, FCGRT, NBL1, RBMS2, TMEM158, COL1A1, ITGA5, ADGRA2, SHC1, LGALS1, PLAT, NID2,
ARHGEF17, BDKRB2, CKAP4, FBLIM1, DRAM1, ECM1, PLOD1, LPAR1, CMKLR1, LAMB2, FBLN5, RHBDF1, CDH5, TBX2, MGLL, MVP, PODN, PPARD, CHPF2, PHLDA3, SLC12A4, MFGE8, EFEMP2, NAGLU, EXT1,
MYO1C, TTYH3, COL12A1, VAT1, UACA, ABCD1, BMP1, GRN, BGN, C1QC, TCF21, ITGB1, P3H1, PAMR1, PTPRU, PARVA, RRAS, FKBP10, EPAS1, SMTN, TRIOBP, TMEM51, THSD4, TRPA1, CD63
